Organism: Candida albicans SC5314
Source: Gene Ontology annotations
Aspect: biological process
Evidence codes: IBA biological aspect of ancestor

Genes annotated directly (1):
- CAALFM_C600560WA (uncharacterized protein): involved in, IBA

Further genes annotated to more specific terms (1):
CAALFM_C104200CA

GO term: spindle pole body localization
Any process in which a spindle pole body is transported to, or maintained in, a specific location. A spindle pole body is a type of microtubule organizing center found in fungal cells.
Identifier: GO:0070631
Synonyms: spindle pole body localisation
Parent terms: is a cellular localization; is a microtubule organizing center localization
Child terms with annotated genes: mitotic spindle pole body localization (1)
